Organism: Rattus norvegicus
Source: Gene Ontology annotations
Aspect: biological process
Evidence codes: IEA electronic annotation; ISO sequence orthology

Genes annotated directly (1):
- Rnf213 (ring finger protein 213): involved in, IEA; ISO

GO term: lipid ubiquitination
The process in which one or more ubiquitin groups are added to a lipid.
Identifier: GO:0120323
Parent terms: is a lipid modification by small protein conjugation
